CD4 T cells, Pancreas
Homo sapiens, singleCellBase

Papers: Accumulation of long-chain fatty acids in the tumor microenvironment drives dysfunction in intrapancreatic CD8+ T cells
Tissue: Pancreas

Markers, PMID 32491160 (1):
- CD4 (CD4 molecule)
